Organism: Bos taurus
Source: Gene Ontology annotations
Aspect: biological process
Evidence codes: IEA electronic annotation

Genes annotated directly (2):
- GOLGA2 (golgin A2): involved in, IEA
- WASHC5 (WASH complex subunit 5): involved in, IEA

Further genes annotated to more specific terms (5):
- NDC80 (NDC80 kinetochore complex component)
- SKA1 (spindle and kinetochore associated complex subunit 1)
- SKA3 (spindle and kinetochore associated complex subunit 3)
- DCAF13 (DDB1 and CUL4 associated factor 13)
- SKA2 (spindle and kinetochore associated complex subunit 2)

GO term: meiotic spindle assembly
The aggregation, arrangement and bonding together of a set of components to form the spindle that contributes to the process of meiosis.
Identifier: GO:0090306
Synonyms: spindle assembly involved in meiosis
Parent terms: is a meiotic spindle organization; is a spindle assembly; part of meiotic chromosome segregation
Child terms with annotated genes: spindle assembly involved in female meiosis (5)
